Calcified Muscle MP:0003199
Mus musculus, Enrichr library MGI Mammalian Phenotype Level 4 2024

Set type: genes associated with a phenotype
Resource: http://www.informatics.jax.org/

Genes (9):
- Casr (calcium-sensing receptor)
- Sgca (sarcoglycan, alpha (dystrophin-associated glycoprotein))
- Large1 (LARGE xylosyl- and glucuronyltransferase 1)
- Kl (klotho)
- Ahsg (alpha-2-HS-glycoprotein)
- Dmd (dystrophin, muscular dystrophy)
- Galnt3 (polypeptide N-acetylgalactosaminyltransferase 3)
- Cebpb (CCAAT/enhancer binding protein beta)
- Sgcb (sarcoglycan, beta (dystrophin-associated glycoprotein))
